phosphatidylinositol transfer activity
Rattus norvegicus, Gene Ontology annotations

Removes phosphatidylinositol from a membrane or a monolayer lipid particle, transports it through the aqueous phase while protected in a hydrophobic pocket, and brings it to an acceptor membrane or lipid particle.

Identifier: GO:0008526
Synonyms: phosphatidylinositol carrier activity
Parent terms: is a lipid transfer activity
Aspect: molecular function
Evidence codes: IBA biological aspect of ancestor; IDA direct assay; IEA electronic annotation; IMP mutant phenotype; ISO sequence orthology; ISS sequence or structural similarity; TAS traceable author statement

Genes annotated directly (11):
- Pitpnm1 (phosphatidylinositol transfer protein, membrane-associated 1): enables, IEA; ISS; IBA; ISO
- Pltp (phospholipid transfer protein): enables, ISO
- Pitpnm3 (PITPNM family member 3): enables, IEA
- Pitpnb (phosphatidylinositol transfer protein, beta): enables, IDA PMID:16274224; IMP PMID:18636990; IMP PMID:7961615; IEA; 2 more
- Pitpnc1 (phosphatidylinositol transfer protein, cytoplasmic 1): enables, IEA; IBA; ISO
- Osbpl2 (oxysterol binding protein-like 2): enables, IEA; ISO
- C2cd2l (C2CD2-like): enables, IBA; IEA; ISO
- Pitpnm2 (phosphatidylinositol transfer protein, membrane-associated 2): enables, IEA; IBA; ISO
- Tnfaip8l3 (TNF alpha induced protein 8 like 3): enables, IBA; ISO
- Scp2 (sterol carrier protein 2): enables, ISO
- Pitpna (phosphatidylinositol transfer protein, alpha): enables, TAS PMID:11478882; IDA PMID:12641450; IDA PMID:16274224; IMP PMID:18636990; 4 more
